GO term: epididymis development
Species: Mus musculus
Database: Gene Ontology annotations
Description: The process whose specific outcome is the progression of an epididymis over time, from its formation to the mature structure.
Identifier: GO:1905867
Synonyms: epididymus development
Parent terms: is a tube development; is a animal gross anatomical part developmental process
Aspect: biological process
Evidence codes: IMP mutant phenotype

Genes annotated directly (2):
- Adam7 (a disintegrin and metallopeptidase domain 7): involved in, IMP PMID:26246218
- Ptpn6 (protein tyrosine phosphatase, non-receptor type 6): involved in, IMP PMID:11266449
